tooth substance
Mus musculus, Alliance of Genome Resources curated wild-type expression

Identifier: EMAPA:35872
Parent terms: is a body fluid or substance; part of tooth
Child terms with annotated genes: cementum (9); dentin (11); predentin (19)
Aspect: anatomical structure

Genes expressed here (3):
- Ptn (pleiotrophin): (TS28, immunohistochemistry) PMID:22382872
- Runx2 (runt related transcription factor 2): (TS28, RNA in situ) PMID:19783797
- Sp7 (Sp7 transcription factor 7): (TS28, RNA in situ) PMID:19783797

Further genes annotated to more specific terms (26):
- Fmod (fibromodulin)
- Omd (osteomodulin)
- Hspg2 (perlecan (heparan sulfate proteoglycan 2))
- Pde11a (phosphodiesterase 11A)
- Tgm1 (transglutaminase 1, K polypeptide)
- Bgn (biglycan)
- Ibsp (integrin binding sialoprotein)
- Eif3i (eukaryotic translation initiation factor 3, subunit I)
- Amelx (amelogenin, X-linked)
- Dcn (decorin)
- Col12a1 (collagen, type XII, alpha 1)
- Dusp10 (dual specificity phosphatase 10)
- Cpne7 (copine VII)
- Dspp (dentin sialophosphoprotein)
- Zfp354c (zinc finger protein 354C)
- Spp1 (secreted phosphoprotein 1)
- Hspa5 (heat shock protein family A (Hsp70) member 5)
- Ppp3r1 (protein phosphatase 3, regulatory subunit B, alpha isoform (calcineurin B, type I))
- Fam20c (FAM20C, golgi associated secretory pathway kinase)
- Vcan (versican)
- Mdk (midkine)
- Col14a1 (collagen, type XIV, alpha 1)
- Phospho1 (phosphatase, orphan 1)
- Ppp3cb (protein phosphatase 3, catalytic subunit, beta isoform)
- Sparc (secreted acidic cysteine rich glycoprotein)
- Ppp3ca (protein phosphatase 3, catalytic subunit, alpha isoform)
